Kinase: TESK2 (testis associated actin remodelling kinase 2)
Species: Homo sapiens
Database: KEA3, STRING library
Content: functional partners from STRING

Associated proteins (987):
A1BG-AS1, ABI1, ABI2, ABI3, ABLIM1, ACER3, ACTG2, ADAM2, ADAM20, ADAMTS12, ADAMTS17, ADCK2, ADD1, ADD2, ADD3, AGO1, AGRN, AKAP3, ALDH9A1, ALG1, ALG11, ALG1L1P, ALG1L2, ALG2, ALK,
ALPK3, AMH, ANKHD1, ANKRD17, ANKS3, ANO3, APC, APC2, ARF1, ARF3, ARF4, ARF5, ARF6, ARFGEF1, ARHGAP32, ARL1, ARL10, ARL11, ARL13B, ARL14, ARL15, ARL16, ARL17A, ARL17B, ARL3,
ARL4A, ARL4C, ARL4D, ARL5A, ARL5B, ARL5C, ARL6, ARL8A, ARL8B, ARL9, ARPC5, ASB4, ASCC1, ATAD2B, ATP7A, ATXN2, ATXN2L, AXIN1, AXIN2, AZI2, B3GNT7, BAIAP2, BAZ1A, BAZ1B, BAZ2A,
BAZ2B, BDNF, BIRC6, BMP10, BMP15, BMP2, BMP2K, BMP3, BMP4, BMP5, BMP6, BMP7, BMP8A, BMP8B, BPTF, BRD2, BRD3, BRD4, BRD8, BRDT, BUB1B-PAK6, C10orf71, C11orf71, C18orf54, C1orf50,
C1QBP, CAMK2G, CAP1, CAP2, CASK, CASKIN2, CATSPERE, CBL, CBLB, CBLC, CCDC89, CCNA1, CCT6B, CD4, CDC34, CDC37, CDC37L1, CDC42, CDH8, CDK12, CDK14, CDK16, CECR2, CELF3, CELF4,
CELF5, CENPB, CENPI, CEP290, CERS1, CFL1, CFL2, CHKA, CHKB, CHMP5, CLIP4, CNN3, COL24A1, COPB2, CORO2A, CPLANE2, CREBBP, CRELD2, CRK, CRKL, CRYBA1, CSDE1, CSMD3, CSNK1G3, CSNK2A2,
CSNK2B, CTCF, CTCFL, CTNNB1, CTTN, CYLC1, CYTIP, DALRD3, DAZL, DBR1, DCLK1, DCTN3, DERL1, DERL2, DERL3, DIRAS1, DIRAS2, DIRAS3, DIS3L2, DLG5, DMBX1, DMC1, DMRT1, DNAJC10, DNAJC27,
DNAJC6, DOK1, DOK2, DOK3, DOK4, DOK5, DOK6, DOK7, DPP6, DPY19L1, DRC5, DSTN, DUSP16, DUSP8, DVL1, DVL2, DVL3, DZANK1, ECT2L, EDC3, EFNA1, EFNA2, EFNA3, EFNA4, EFNA5,
EFNB1, EFNB2, EFNB3, EGFLAM, EHBP1, EID1, EIF4G2, ENAH, EP300, EPHX1, EPPIN, ERAS, ERLEC1, ETNK1, ETNK2, ETV6, EVL, EXOSC3, EYS, FAM167A, FAM174C, FAM177A1, FAM53C, FANCC, FBXL19,
FBXL20, FCMR, FGF16, FGFRL1, FIGLA, FKBP10, FKBP11, FKBP14, FKBP15, FKBP1A, FKBP1B, FKBP1C, FKBP2, FKBP3, FKBP4, FKBP5, FKBP6, FKBP7, FKBP8, FKBP9, FLACC1, FLRT1, FMN1, FMNL1, FN1,
FOXC1, FOXC2, FOXD1, FOXD2, FOXD3, FOXD4, FOXD4L1, FOXD4L3, FOXD4L4, FOXD4L5, FOXD4L6, FOXE1, FOXE3, FOXF1, FOXF2, FOXG1, FOXH1, FOXI1, FOXI2, FOXI3, FOXJ1, FOXJ2, FOXJ3, FOXK1, FOXK2,
FOXL1, FOXL2, FOXM1, FOXN1, FOXN2, FOXN3, FOXN4, FOXO1, FOXO3, FOXO4, FOXO6, FOXQ1, FOXR1, FOXR2, FOXS1, FRAT1, FRAT2, FRMPD2, FRS2, FRS3, FSHB, FZD9, GADD45G, GAK, GARIN6,
GATA1, GATA2, GATA3, GATA4, GATA5, GATA6, GDF1, GDF10, GDF11, GDF15, GDF2, GDF3, GDF5, GDF6, GDF7, GDF9, GEM, GIT1, GLB1L3, GMCL1, GOPC, GP1BB, GPN2, GPR37L1, GRAP,
GRAP2, GRAPL, GRB2, GRID2IP, GRIP1, GRIP2, GRK2, GRK3, GRK7, GYS1, GYS2, HACE1, HDX, HELZ2, HGS, HOXB2, HPDL, HRAS, HS3ST2, HSF2BP, HSP90AA1, HSP90AB1, HSP90B1, HSPA8, HSPBP1,
HSPG2, HUNK, HYAL4, ICA1, IGDCC3, IGF1, IGF2, IGHV3-11, IGHV3-15, IGHV3-43D, IGHV4-38-2, IGLL5, IGSF21, IL16, ILK, ILKAP, INF2, INHA, INHBA, INHBB, INHBC, INHBE, INPP5B, INPP5D, INPP5E,
INPP5J, INPP5K, INPPL1, INS, INS-IGF2, INSRR, INTS5, IRS1, IRS2, IRS4, ITSN1, ITSN2, JAZF1, JUP, KAT2A, KAT2B, KCMF1, KDELR3, KDM5A, KDM5B, KDM5C, KDM6A, KDM6B, KHDC1, KIAA0232,
KIAA1614, KIAA1755, KIF13A, KIF13B, KIF16B, KIF17, KIF18A, KIF1C, KIF20A, KIF20B, KIF22, KIF23, KIF25, KIFC1, KIFC2, KIFC3, KRAS, LEFTY1, LEFTY2, LILRA1, LIMK1, LIMK2, LIMS1, LNX1, LNX2,
LONRF2, LPAR6, LRFN1, LRGUK, LRIG1, LRIG2, LRIG3, LRIT1, LRIT3, LRRC49, LRRC69, LRRK1, LRRK2, LRRTM4, LURAP1, MACF1, MAGI1, MAGI3, MAGOH, MAGOHB, MAP2K1, MAP2K2, MAP2K5, MAP3K15, MAP3K21,
MAP3K5, MAP3K6, MAP3K7CL, MAP4K3, MAPK1, MAPK11, MAPK12, MAPK13, MAPK14, MAPK15, MAPK3, MAPK4, MAPK6, MAPK7, MARCHF11, MAST1, MAST2, MAST4, MASTL, MBD2, MBNL1, MBOAT1, MBOAT2, MDM4, MED15,
MELK, MELTF, MEP1B, MET, MFF, MIB1, MIB2, MICAL2, MICU2, MITF, MLF1, MMACHC, MOV10L1, MPDZ, MRAS, MRC2, MRPL16, MST1R, MSTN, MUTYH, MYO10, MYSM1, NAA25, NADK, NAE1,
NASP, NCALD, NCK1, NCK2, NEURL1, NEURL1B, NEURL2, NEURL3, NEURL4, NF1, NFKBIA, NFKBID, NGF, NHERF1, NHERF2, NHERF4, NIM1K, NLN, NLRP11, NME8, NODAL, NPAP1, NR6A1, NRAS, NRBP2,
NSRP1, NTF3, NTF4, NUDT5, NUMB, NUMBL, OCRL, ODF1, OPRPN, OR10A3, OR7C1, OS9, OSGIN2, OVOL1, PAAF1, PAG1, PAK1, PAK2, PAK3, PAK4, PAK5, PARD3, PARD3B, PARD6A, PARD6B,
PARD6G, PASK, PATJ, PDCD11, PDIK1L, PDP1, PDP2, PDPK1, PDXP, PDZD11, PDZD2, PDZD7, PDZK1, PHF21A, PHLPP2, PHRF1, PHYH, PIDD1, PIGA, PIK3C2A, PIK3C2B, PIK3C2G, PIM1, PIM2, PIM3,
PIWIL1, PIWIL2, PIWIL3, PIWIL4, PKLR, PKM, PKMYT1, PKN2, PLAA, PLAGL1, PLAGL2, PLCB1, PLCB2, PLCB3, PLCB4, PLCD1, PLCD3, PLCD4, PLCE1, PLCG1, PLCG2, PLCH1, PLCH2, PLCL1, PLCL2,
PLCZ1, PLD1, PLEKHA5, PLEKHA7, PLEKHG4B, PLPP1, POLA1, POLG, PP2D1, PPEF1, PPEF2, PPM1A, PPM1B, PPM1D, PPM1E, PPM1F, PPM1G, PPM1K, PPM1L, PPM1N, PPP1CA, PPP1CB, PPP1CC, PPP2CA, PPP2CB,
PPP2R5A, PPP2R5B, PPP2R5C, PPP2R5D, PPP2R5E, PPP3CA, PPP3CB, PPP3CC, PPP4C, PPP5C, PPP5D1P, PPP6C, PPTC7, PRKAA1, PRKAA2, PRKAG1, PRKDC, PRM2, PTCH1, PTCH2, PTPA, PTPN1, PTPN11, PTPN12, PTPN13,
PTPN14, PTPN18, PTPN2, PTPN20, PTPN21, PTPN22, PTPN23, PTPN3, PTPN4, PTPN5, PTPN6, PTPN7, PTPN9, PTPRA, PTPRB, PTPRC, PTPRD, PTPRE, PTPRF, PTPRG, PTPRH, PTPRJ, PTPRK, PTPRM, PTPRN,
PTPRN2, PTPRO, PTPRQ, PTPRR, PTPRS, PTPRT, PTPRU, PTPRZ1, PXK, PXN, PYGO2, RAB11A, RAB11B, RAB12, RAB14, RAB25, RAB2A, RAB2B, RAB39A, RAB39B, RAB3GAP1, RAB3GAP2, RAB42, RAB4A, RAB4B,
RABGEF1, RABL2A, RABL2B, RAC1, RAC2, RAC3, RACGAP1, RAD51, RAD51B, RAD51C, RAD51D, RALA, RALB, RAP1A, RAP1B, RAP2A, RAP2B, RAP2C, RAPGEF1, RAPGEF4, RARS2, RASD1, RASD2, RASGRP4, RASL10A,
RASL10B, RASL11A, RASL11B, RASL12, RBM38, REEP2, REEP3, REEP4, REM1, REM2, RERG, RERGL, RESP18, RFX4, RGS1, RGS10, RGS11, RGS12, RGS13, RGS14, RGS16, RGS17, RGS18, RGS19, RGS2,
RGS20, RGS21, RGS3, RGS4, RGS5, RGS6, RGS7, RGS8, RGS9, RHBDL3, RHEB, RHEBL1, RHOA, RHOB, RHOBTB1, RHOBTB2, RHOBTB3, RHOC, RHOD, RHOF, RHOG, RHOH, RHOJ, RHOQ, RHOT1,
RHOT2, RHOU, RHOV, RIT1, RIT2, RNASE1, RND1, RND2, RND3, RNF138, ROS1, RPL10, RPL10L, RPS6KB2, RPS6KC1, RPTOR, RRAD, RRAS, RRAS2, RSU1, RUFY1, RUSC2, RXFP2, SAMD5, SAMSN1,
SASH1, SASH3, SDK2, SDR39U1, SEC31B, SERPINB2, SF3A1, SFN, SGK3, SGTA, SH2D1A, SH2D1B, SH3BP2, SH3PXD2A, SH3PXD2B, SHANK1, SHANK2, SHC1, SHC2, SHC3, SHC4, SIGMAR1, SIL1, SIPA1L3, SKP1,
SLC11A1, SLC11A2, SLC35F1, SLC35F2, SLF2, SLFN14, SLX4IP, SMG1, SOS1, SOS2, SOX13, SOX9, SPAG1, SPAG6, SPAST, SPG11, SPO11, SPRED1, SPRED2, SPRED3, SPRY2, SSH1, SSH2, SSH3, STAR,
STARD3, STARD3NL, STARD4, STARD5, STARD6, STK11, STK32A, STK40, STOML2, STON2, STRBP, SULT1E1, SURF4, SYCP1, SYNJ1, SYNJ2, SYNJ2BP, TAB1, TAF15, TAF7, TAF7L, TAMALIN, TBC1D8B, TBKBP1, TCFL5,
TFE3, TFEC, TGFB1, TGFB1I1, TGFB2, TGFB3, THEMIS, THUMPD3, TIAM1, TIMELESS, TLR4, TLX2, TMEM267, TMEM87B, TNP1, TOE1, TP53RK, TPGS1, TPPP, TRAF7, TRAP1, TRERF1, TRIB1, TRIB2, TRIB3,
TRIM23, TRNAU1AP, TRPS1, TSSK1B, TSSK2, TSSK3, TSSK4, TSSK6, TTLL10, TTLL5, TXK, TXNDC2, UAP1, UAP1L1, UBASH3B, UBE2A, UBE2B, UBE2C, UBE2D1, UBE2D2, UBE2D3, UBE2D4, UBE2E1, UBE2E2, UBE2E3,
UBE2G1, UBE2I, UBE2J1, UBE2K, UBE2L3, UBE2L6, UBE2N, UBE2O, UBE2R2, UBE2S, UBE2T, UBE2U, UBE2W, UBE2Z, UBL3, UBXN8, UCK1, UCK2, UCKL1, UGP2, UNC79, UPK2, UQCC5, USH1C, USP32,
VASP, VAV1, VAV2, VAV3, VCP, VPREB1, VPS35, VRK1, WAS, WASL, WDR1, WDR38, WDR64, WHRN, WWTR1, XRCC3, YAP1, YWHAB, YWHAE, YWHAG, YWHAH, YWHAQ, YWHAZ, ZBTB1, ZBTB21,
ZBTB44, ZBTB7C, ZDHHC23, ZFYVE1, ZFYVE19, ZGLP1, ZNF391, ZNF423, ZNF500, ZNF521, ZNF541, ZNF622
